# ZNF654 (zinc finger protein 654)

Organism: Homo sapiens
Source: ChEA3 tissue library, endocrine glands
Content: genes co-expressed with the factor in samples of this tissue

Co-expressed genes (300):
RLF, LCORL, RBM15, RP11-737O24.3, RP11-393I2.2, GEM, ADNP2, MXD1, MYSM1, TMEM38B, ZSCAN20, MARK2P8, RASAL2, CCNT1, CTD-2540L5.9, CBX5P1, ELL, CELF1, PUM1, HMGB1P14, ADAM20, ZNF35, ARL5B, SRP72P2, TEX10,
NEMP1, TRPM7, RP11-767N6.2, NUFIP2, MTND5P26, PPP1R15A, DDX6, ZNF207, ATG14, RP11-392O18.2, RP11-18B3.2, CHD1, ZBTB11, ZNF292, SIRT1, NUP58, ZNF878, TCF24, CREBRF, LIN54, MFAP3, NEU1, MTND4P32, KPNA4, B3GNT5,
GAS2L3, ZFYVE1, RBM27, RNF114, SRFBP1, ZNF670, UBR4, OVGP1, KYAT1, WDR49, TET3, MAP3K19, UBXN7, KLHL11, CBL, SNAPC1, LAMP2, M6PR, MIMS1, HEXB, HECTD2, ALKBH1, SEC61A2, ZFYVE26, CCNT2,
RELT, SBNO1, RPL12P24, CTBP2P8, RP11-575G13.2, SKIL, RPL7AP65, MAFG, ZBTB34, ATP6V0D1, DLX2, ADAM21, TSC1, ZBED6, RBM12, FUBP1, GLA, TMBIM6, POU2F1, DIP2B, ZNF441, USP36, SAMD8, POU5F1P4, MTCYBP32,
NFIL3, AC004945.1, RPL21P121, PLD6, ARL8B, ETF1, AGFG1, RAB8B, TAF9, MEX3C, FOXN2, COX6A1P2, CDK5R1, ZBTB40, RP11-397P13.6, TATDN1P1, GAD2, SCYL2, SWT1, ZNF317, POLR3D, ZBTB6, MOB1A, NOC3L, ATP13A3,
ELK1, SLC7A5P1, TMPRSS15, RP11-201O14.1, PLEKHF2, RRAGC, ZSWIM6, AC006355.3, SNX8, CLTC, ASH1L, NUP153, ZNF473, SUMO4, RP11-529H22.1, GAPVD1, SMCR8, USPL1, GCNT7, ZNF322P1, RP11-456P18.2, PPM1D, RP11-18B3.3, SLC7A5P2, LY96,
ILRUN, PPT1, AOC2, TAF4B, FBXO28, GATAD2B, RP11-14I17.1, ADCY10, SLC3A2, RP4-814D15.1, CTD-2410N18.5, HRH1, ZNF281, ZNF644, UTP20, RRN3, MTATP6P19, LSMEM1, SP4, CHRM4, TAF5, SCML1, NPM1P26, MIPEPP1, RRAGD,
RP11-45M22.4, TNFSF9, PPP2R2A, FERMT2, ZNF300, RP11-536L3.4, EPG5, KLHL24, LATS2, TUFT1, ZNF695, ADAM17, BRAF, AC007279.2, GPR3, OCLM, OSBPL8, SOCS4, OSTM1, SPAG9, LRTM3, PI4K2A, NFAT5, FBXO33, PWWP2A,
RBM19, RP11-156P1.2, EAF1, DNTTIP2, TOP3A, AP5Z1, ARHGAP5, PLAGL2, FERP1, RBBP5, AC010240.2, RBM24, ZNF324, RP11-1070B7.3, CWC22, SMG1, RLIM, GJA9, MAGEA2, WDR26, PNRC2, RP11-635N19.2, LZTFL1, FANCB, RALGAPA1P1,
CHD2, MED1, SENP1, KLHL15, UAP1L1, LINGO3, VPS18, BLZF1, RPS26P6, TXLNG, PPP1R15B, HIF1A, BTBD1, KLHL26, AC092641.2, MAGEA3, QSOX2, YES1, IFRD1, TFAP2E, ATP6V1B2, ODC1, FAM53C, YOD1, RB1CC1,
WNT16, SLC19A2, MKLN1, ARHGAP12, ZNF800, TAF2, CLDND1, RP11-235P11.1, SON, RAPGEF6, LARP1B, RP11-544O24.2, GNRH1, PAQR3, VCPKMT, LRRC37A15P, DHX8, CCDC93, DYRK3, GPATCH3, PEA15, AC007919.18, AKAP17BP, ZNF805, NPAT,
PTAR1, RNF185, RP11-225N10.3, RAD17P2, XKR6, KIF24, TUT7, RPL23AP30, LEMD3, ZBTB43, ZKSCAN8, KDM6A, ATP8A2P2, AC006539.3, SPTY2D1, UBQLN1, ATP6V0E1, FEM1C, RPRD1B, LIN7C, TMED7-TICAM2, RBM48P1, CKS1BP3, MARK2P17, ERBIN
